Organism: Xenopus laevis
Source: Gene Ontology annotations
Aspect: molecular function
Evidence codes: IEA electronic annotation

Genes annotated directly (1):
- irs1.S (insulin receptor substrate 1 S homeolog): enables, IEA

GO term: signaling receptor complex adaptor activity
The binding activity of a molecule that provides a physical support for the assembly of a multiprotein receptor signaling complex.
Identifier: GO:0030159
Synonyms: receptor signaling complex adaptor activity; receptor signaling complex scaffold activity; receptor signaling complex scaffold protein activity; receptor signalling complex adaptor activity; receptor signalling complex scaffold activity
Parent terms: is a signaling adaptor activity
